Disease: Depression, Neurotic
Species: Homo sapiens
Database: DisGeNET, curated associations
UMLS: C0282126
Class: Mental or Behavioral Dysfunction

Associated genes (41):
- ADORA2A (adenosine A2a receptor): score 0.30; CTD; 1 papers
- ALB (albumin): score 0.30; CTD; 1 papers
- BDNF (brain derived neurotrophic factor): score 0.30; CTD; 2 papers
- CNR2 (cannabinoid receptor 2): score 0.30; CTD; 1 papers
- CRH (corticotropin releasing hormone): score 0.30; CTD; 2 papers
- CSF3 (colony stimulating factor 3): score 0.30; CTD; 1 papers
- DRD5 (dopamine receptor D5): score 0.30; CTD; 1 papers
- ACSL4 (acyl-CoA synthetase long chain family member 4): score 0.30; CTD; 1 papers
- FGF2 (fibroblast growth factor 2): score 0.30; CTD; 1 papers
- FGFR1 (fibroblast growth factor receptor 1): score 0.30; CTD; 1 papers
- FTH1 (ferritin heavy chain 1): score 0.30; CTD; 1 papers
- FTL (ferritin light chain): score 0.30; CTD; 1 papers
- GLO1 (glyoxalase I): score 0.30; CTD; 1 papers
- GNB1 (G protein subunit beta 1): score 0.30; CTD; 1 papers
- NR3C1 (nuclear receptor subfamily 3 group C member 1): score 0.30; CTD; 1 papers
- GSK3A (glycogen synthase kinase 3 alpha): score 0.30; CTD; 1 papers
- GSK3B (glycogen synthase kinase 3 beta): score 0.30; CTD; 2 papers
- HTR7 (5-hydroxytryptamine receptor 7): score 0.30; CTD; 1 papers
- IFNA2 (interferon alpha 2): score 0.30; CTD; 4 papers
- IL6 (interleukin 6): score 0.30; CTD; 1 papers
- KCNK2 (potassium two pore domain channel subfamily K member 2): score 0.30; CTD; 1 papers
- MIF (macrophage migration inhibitory factor): score 0.30; CTD; 1 papers
- MTHFR (methylenetetrahydrofolate reductase): score 0.30; CTD; 1 papers
- NOS1 (nitric oxide synthase 1): score 0.30; CTD; 1 papers
- NPY (neuropeptide Y): score 0.30; CTD; 2 papers
- NPY1R (neuropeptide Y receptor Y1): score 0.30; CTD; 1 papers
- POMC (proopiomelanocortin): score 0.30; CTD; 1 papers
- PON1 (paraoxonase 1): score 0.30; CTD; 1 papers
- RELN (reelin): score 0.30; CTD; 1 papers
- PTGS2 (prostaglandin-endoperoxide synthase 2): score 0.30; CTD; 1 papers
- S100A10 (S100 calcium binding protein A10): score 0.30; CTD; 1 papers
- SELP (selectin P): score 0.30; CTD; 1 papers
- SLC6A4 (solute carrier family 6 member 4): score 0.30; CTD; 4 papers
- SNAP25 (synaptosome associated protein 25): score 0.30; CTD; 1 papers
- SOD1 (superoxide dismutase 1): score 0.30; CTD; 1 papers
- TG (thyroglobulin): score 0.30; CTD; 1 papers
- CADM1 (cell adhesion molecule 1): score 0.30; CTD; 1 papers
- DISC1 (DISC1 scaffold protein): score 0.30; CTD; 1 papers
- GHRL (ghrelin and obestatin prepropeptide): score 0.30; CTD; 1 papers
- DIXDC1 (DIX domain containing 1): score 0.30; CTD; 1 papers
- TPH2 (tryptophan hydroxylase 2): score 0.30; CTD; 1 papers
